# Interstitial cystitis

Organism: Homo sapiens
Source: Enrichr library Jensen DISEASES
Set type: genes associated with a disease
Resource: http://diseases.jensenlab.org/

Genes (9):
- CKAP4 (cytoskeleton associated protein 4)
- EGF (epidermal growth factor)
- HBEGF (heparin binding EGF like growth factor)
- NME1-NME2 (NME1-NME2 readthrough)
- P2RX1 (purinergic receptor P2X 1)
- P2RX2 (purinergic receptor P2X 2)
- P2RX3 (purinergic receptor P2X 3)
- SPRR2G (small proline rich protein 2G)
- ZDHHC2 (zDHHC palmitoyltransferase 2)
